# Megakaryocytes in Muscle

Organism: Homo sapiens
Source: Enrichr library Descartes Cell Types and Tissue 2021
Set type: marker genes of a cell type
Resource: https://descartes.brotmanbaty.org/bbi/human-gene-expression-during-development/

Genes (288):
APEX2, ELOVL7, CHCHD1, ZNF48, LRRC8B, DENND2C, LRR1, DAPP1, SPX, PLCXD1, CFAP58, SV2A, CLDN15, MAFG, MTMR9, ZNF487, PLEK, RPL23AP79, CDK7, CLU, TMEM40, RBM8A, HERC2P9, SPINT2, NDST3,
MEIS1, FABP5, SLFN13, MAPKAPK3, CDIPT, CASTOR3P, PSTK, TMEM62, COQ10B, UBE2J1, UNC45A, DGKG, PSMB10, RAB32, DCTN5, PF4, GLMN, EFHC2, KIFBP, NDUFB3, ARHGEF33, NMT1, ATP2B2, SIAE, WFDC1,
WDR1, TTC9C, ALOX12, GNAZ, SFTPB, TOLLIP, UMPS, CHMP6, MRPL43, TRAPPC5, GSTA1, MED12L, PCDH11Y, TINF2, AKR7A2, CCPG1, PIF1, DCUN1D1, ZNF429, RUFY1, ECD, HBEGF, TSFM, GTF2F1, STK24,
NARS1, GAREM2, MON1A, ZSWIM1, REEP4, BYSL, PRKAR2B, SLC30A5, LYL1, H2AC6, CDC16, HTATSF1, SYTL4, MADD, NFKBIA, ASL, PSME2, SLC39A8, PATL2, SIVA1, DEPP1, ANKRD37, SERPINE1, LZIC, RAB38,
RN7SL378P, SDAD1P1, GAS2L1, ILK, DENND6B, EWSAT1, AARSD1, LINC01003, EHD3, LEFTY1, CAMK1, SORT1, GP6, SLC24A3, F2RL3, PFKFB2, WDR11-DT, SLC2A3, CTSA, ARHGAP45, ASNSD1, CPXM1, VCL, NFE2, MVD,
THBS1, ABI3, POC5, CMTM6, XPNPEP1, GNAQ, ENDOG, TMED8, NRGN, HYAL3, PTGS1, APOBEC3F, ZNF576, ITGA2B, F11R, KIFC3, C4orf33, TPTEP1, OARD1, FXYD5, PARP2, ATOSB, APBB1, LIPH, YWHAH,
SLC37A1, RAP1B, IRS2, DSCAML1, ZNF431, SOD1, TLN1, SOCS3, FCGR2A, NOP16, RGS18, COL24A1, SETMAR, TMCO1, CD226, MIR9-2HG, SLC25A46, PTGER3, NIP7, SAXO6, L2HGDH, MCM6, PTPRT, CCDC175, MAX,
SERPINI1, MTCP1, SH3BGRL2, SLC67A1, MID1IP1, TG, E2F1, TUBA4A, ALKBH6, GTF3C2, ARMCX3, TALDO1, PANK2, IGBP1, WNT7B, POLR3A, LTBP1, TRAPPC14, CTTN, ARID3B, ECHDC1, CA2, UNC13D, SLC66A1LP, RN7SL1,
ITGB3, DOK1, P2RY1, MKRN1, MOSPD1, USP21, TDP2, SRC, TIPIN, MAIP1, TMEM91, ZNF296, DNM3, TMEM250, PTGIR, SNORC, F12, ANKRD9, SDC4, BICRA, TMEM256, DCLRE1A, BLTP3A, HNRNPLL, GTF3C6,
MRPL27, SPACDR, KLHL6, CHST2, GMEB1, SIX2, PPIF, TMEM140, LOXL3, CNST, USB1, XRCC2, C12orf43, RNF141, MIR4458HG, COPRS, CHERP, PRKCQ-AS1, GSN-AS1, XYLT2, ZNF396, MGC2752, TUBB1, APMAP, TP53RK,
ARL9, PROSER2, RAB27B, RIT1, RCHY1, FAM234A, ANKMY1, STX11, ISCA1, MST1R, HEMK2, PRR7, SELP, SAMD14, RAP2B, MFAP3L, ENOPH1, RILP, SOCS2-AS1, DR1, ZNF367, PSAT1, HTR2A, SLC50A1, PPP1R15A,
SLC9A1, REEP6, CSNK1D, MGAT4B, BIN2, KIF2A, ZYX, CD84, TSLIG3A, NOL6, ATP2C1, PMAIP1, P2RX1
